# SOX12 (SRY-box transcription factor 12)

Organism: Homo sapiens
Source: ChEA3 tissue library, liver
Content: genes co-expressed with the factor in samples of this tissue

Co-expressed genes (300):
PRPF6, CTB-50L17.10, EHMT2, ZBTB12, CARM1, RALY, ARFGAP1, RCOR2, PYCR1, EPOP, NT5DC2, SEPTIN9, FOXK2, ISL2, SMARCA4, SPINDOC, NRSN2, CEP131, CPNE1, SAMD1, AIFM3, SMYD5, CCDC137, SP5, KHSRP,
ALYREF, FBL, TRIM28, SMPD4, ETV4, LSM14B, CABIN1, ZNF579, ENTREP3, VARS1, TMEM201, LZTS2, PIK3R2, PPM1G, RANBP3, QARS, KLHL14, ZCCHC3, SSC4D, BAG6, NAT14, PPP2R3B, ANO7, NPM3, RPL27,
MYPOP, RABL6, PELP1, DHRS2, IPO4, SLC25A6, NSMF, IGDCC3, PTBP1, CSNK1G2, CTDNEP1, MAP2K2, TEAD4, ASPSCR1, TLX2, SH3GL1, BTBD2, SRM, GALR2, FBXL19, ZNF503, U2AF2, MAMSTR, TPD52L2, ERCC2,
RAVER1, ABCF1, SETD1A, STK25, ATAD3A, GTF2F1, LMNB2, SNRPB, RPTOR, SLC16A3, PLCG1, NLE1, FOXRED2, AC018463.5, DHX37, DCTN1, PATZ1, MED24, MYBBP1A, CYP2W1, PRPF19, NCKAP5L, PIAS4, STK32C, DDX27,
DNAAF5, RBM15B, NACC1, TAS1R1, SMARCB1, PRMT1, TTYH3, MNX1, FTSJ3, TEDC2, DDX54, FAM171A2, ZNF787, COL9A3, AP000351.13, MTA1, CBX2, WDR46, KIF7, ISM2, SAP130, ARHGDIA, NCOA5, SCAF1, HOXD1,
CHMP4B, CENPB, GPHA2, AXIN1, TMEM89, DVL2, CDT1, B4GALT2, ZNF890P, ZNF282, REXO4, ZNF219, PTPRS, ATIC, PRRC2A, TGIF2, NALF2, TBC1D10B, NOC2L, CERS1, CCT7, NUCLEOLIN, FGD1, SPHK1, MRGBP,
HNRNPUL1, SF3A2, RPL23, EFTUD2, ZNF865, GNL1, RP11-146E13.5, EIF3B, SRC, PKN1, PSMD3, CCAR2, CCDC86, PPP1R37, MEX3A, AGPAT1, PLK1, VAX2, SLC6A8, HNRNPA0, CNP, ZNF74, SNX5, E2F1, KRABD3,
TAF6, KCTD2, GSK3A, NELFB, SLC26A6, CRLF1, SGTA, CIZ1, EIF3C, SNRPA, MEX3D, ZMYND19, TCOF1, C20orf204, HOMER3, RRP9, MACROH2A2, TAF4, TMEM59L, NRBP1, SENP3, CYCSP6, PPFIA3, RP11-241F15.7, KB-1125A3.14,
ARHGAP39, ABHD16B, OTX1, IGF2BP1, FBXO41, RTEL1, CBX8, FSCN1, PRAG1, KLF16, RNF31, RAC3, ACIN1, CACNA2D4, CEP250, SNRNP200, HSP90AB1, CAD, G6PC3, CBX1, TRPC4AP, MYBL2, ZC3H18, PTPN23, CPSF1,
SPATA2, RP11-496I2.5, OBSL1, HSD17B1, STRN4, CASKIN1, KLHL17, FKBP10, GTF2IRD1, TSPY5P, RNF208, PCGF2, WDR62, ARID3A, TMEM221, CUL7, ASIC1, SCAMP5, GTF3C1, TRIM71, THAP4, ZNF668, XRCC6, HOXA3, MAZ,
HCFC1, MCM3, TRAF7, RPL28, TTLL4, SF3B2, FAM181A, SRY, DAZAP1, MBD3, RPL8, HSD17B1P1, ZNF777, PLAGL2, DHX30, PABPN1, IGLVIVOR22-1, ZNF768, RECQL4, PRRT1, GNG4, RPS10, SMARCD2, CHST10, MAPK3,
ASPNAT, IMPDH2, CDK16, COASY, SBF1, ANKRD13B, GRIN2D, ATAD3B, SOX9, NELFCD, TNPO2, RPL27A, SLX9, RPL37A, TAOK2, RPS7, SBK2, PPP6R1, GOLGA2P7, ATXN7L3, FNDC10, SAC3D1, RPAP1, PODXL2, HNRNPM
